PMC7832239 F1
Homo sapiens, Enrichr library PFOCR Pathways 2023

Study: PMC7832239
Set type: genes read from a pathway figure of a published paper
Resource: https://pfocr.wikipathways.org/

Genes (9):
SARS1, TCN1, C7, C9, C5, C1S, C3, C1S1, C1S2
